# Diffuse Mesangial Sclerosis

Organism: Rattus norvegicus
Source: Rat Genome Database disease ontology annotations
Evidence codes: ISO sequence orthology

Genes annotated directly (4):
- Lamb2 (laminin subunit beta 2): ISO from CTD PMID:15367484; ISO from ClinVar PMID:25741868
- Umod (uromodulin): ISO from ClinVar
- Wt1 (WT1 transcription factor): ISO from ClinVar PMID:10571943
- Plce1 (phospholipase C, epsilon 1): ISO PMID:18065803

Identifier: DOID:9008897
Synonyms: Diffuse isolated mesangial sclerosis; Familial mesangial sclerosis; Nephrotic syndrome, early onset with diffuse mesangial sclerosis
Parent terms: is a nephrotic syndrome; is a Sclerosis
